Gene set: Splanchnic vein thrombosis
Species: Homo sapiens
Database: Enrichr library DisGeNET
Set type: genes associated with a disease
Resource: https://www.disgenet.org

Genes (10):
ABL1, BCR, CALR, CPB2, JAK2, MPL, PIGM, PRH1, PRH2, SP1
